Set: PMC6089398-oncotarget-09-30821.nxml--Up-regulated Genes
Species: Homo sapiens
Database: Enrichr library Rummagene signatures
Study: PMC6089398
Set type: gene sets mined from supplementary tables of open-access papers
Resource: https://rummagene.com/

Labelled up (10):
- ITGAV (integrin subunit alpha V)
- FGFBP1 (fibroblast growth factor binding protein 1)
- IGFBP4 (insulin like growth factor binding protein 4)
- KRT7 (keratin 7)
- COL5A2 (collagen type V alpha 2 chain)
- ERBB3 (erb-b2 receptor tyrosine kinase 3)
- NODAL (nodal growth differentiation factor)
- TGFB3 (transforming growth factor beta 3)
- OCLN (occludin)
- F11R (F11 receptor)
